autosomal dominant tubulointerstitial kidney disease 4
Danio rerio, Alliance of Genome Resources disease annotations

An autosomal dominant tubulointerstitial kidney disease characterized by early-onset anemia and increased serum uric acid with a bland urinalysis and without proteinuria that has material basis in heterozygous mutation in the renin gene on chromosome 1q32.

Identifier: DOID:0061119
Synonyms: ADTKD4; early-onset hyperuricemia, anemia, and progressive kidney failure; familial juvenile hyperuricemic nephropathy 2; FAMILIAL JUVENILE HYPERURICEMIC NEPHROPATHY TYPE 2; HNFJ2
Parent terms: is a autosomal dominant tubulointerstitial kidney disease; is a kidney failure; is a anemia
Evidence codes: IEA electronic annotation

Associated genes (1):
- ren (renin): implicated via orthology, IEA based on REN (Hsa)
